CDC42 GTPase cycle
Homo sapiens, Harmonizome dataset Reactome Pathways 2024

Link: https://reactome.org/PathwayBrowser/#/R-HSA-9013148
Set type: pathway
Association: protein-pathway associations from curated pathways
Measurement: association by literature curation

Genes (155):
ARHGAP17, PIK3R2, STARD8, DOCK9, IQGAP3, ARHGEF25, GMIP, ARHGAP10, ARHGEF5, PAK3, MCF2, WAS, FAM13B, ARHGAP42, FGD1, TRIO, SHKBP1, PAK5, ABR, ARHGAP39, CDC42EP5, TFRC, PLEKHG1, ARFGAP2, CDC42BPB,
ARHGEF7, STEAP3, ARHGAP22, IQGAP2, PREX1, ARHGEF12, ARHGEF9, NGEF, VAMP3, KCTD3, TMPO, CHN1, SRGAP1, PIK3R1, CDC42EP1, MCF2L, FMNL2, ARHGAP11B, SH3PXD2A, PLD1, GNA13, CDC42EP2, ARHGAP33, WASL, PAK4,
CDC42EP4, GIT1, ARAP3, RACGAP1, YKT6, ARHGAP27, ARHGAP44, FMNL3, PLEKHG4, RASGRF2, ARHGAP45, ARHGDIB, DIAPH3, STARD13, CAV1, SRGAP2, ARHGEF11, VANGL1, LBR, ARHGDIA, IQGAP1, WIPF3, VAV2, GIT2, KTN1,
ARHGAP20, FGD4, FNBP1, CDC42SE2, ARHGAP30, LAMTOR1, DOCK10, CPNE8, WDR81, ARHGDIG, ARHGEF19, RALBP1, ARFGAP3, ARHGEF16, PLEKHG4B, DOCK7, ARAP1, GOLGA8R, ARHGAP4, PAK2, FGD2, BAIAP2, ARHGAP1, PLEKHG2, DAAM1,
ITSN1, SPATA13, ARHGAP5, JUP, PAK6, FMNL1, PAK1, FGD3, ARHGAP35, DEPDC1B, WIPF2, DOCK8, CDC42, PLEKHG3, ARHGAP9, TAGAP, ARHGEF10, DOCK11, DEF6, MYO9B, SCRIB, ARHGAP26, FARP1, CDC42BPA, ARAP2,
SRGAP3, ARHGAP24, PARD6A, ARHGEF15, RAB7A, CDC42EP3, ARHGAP40, ECT2, DOCK6, MAP3K11, STOM, TIAM1, VAV3, FNBP1L, OPHN1, SNAP23, DNMBP, WDR91, WIPF1, ARHGEF26, SYDE1, ARHGEF4, ARHGAP29, ARHGAP21, ARHGEF6,
BCR, PREX2, DLC1, ARHGAP31, ARHGAP32
